Organism: Homo sapiens
Source: Enrichr library PhenGenI Association 2021
Set type: genes mapped to variants associated with a trait
Resource: https://www.ncbi.nlm.nih.gov/gap/phegeni

Genes (38):
ADAD1, BACH2, C1QTNF6, CD226, CDKAL1, CEP76, CLEC16A, CTLA4, ERBB3, FCRL3, GSDMB, IFIH1, IGF2, IGF2-AS, IKZF4, IL10, IL2, IL27, IL2RA, IL2RB, INS, INS-IGF2, LINC01339, LINC02694, MIR5702,
NUPR1, NYAP2, PTPN2, PTPN22, RASGRP1, RPS14P1, SH2B3, SLC30A8, TCF7L2, TYK2, UBASH3A, WFS1, ZPBP2

Gene set: Autoantibodies
